Organism: Saccharomyces cerevisiae S288C
Source: Gene Ontology annotations
Aspect: biological process
Evidence codes: IMP mutant phenotype

Genes annotated directly (1):
- VHR1 (Vhr1p): involved in, IMP PMID:16533810; IMP PMID:21278159

GO term: cellular response to biotin starvation
Any process that results in a change in state or activity of a cell (in terms of movement, secretion, enzyme production, gene expression, etc.) as a result of deprivation of biotin.
Identifier: GO:1990383
Parent terms: is a cellular response to starvation
